Organism: Homo sapiens
Source: Enrichr library DepMap WG CRISPR Screens Broad CellLines 2019
Set type: genes whose CRISPR knockout reduces the fitness of a cancer cell line
Resource: https://depmap.org/

Genes (325):
ATPAF2, ELMO2, KRAS, FIS1, MRPL48, PGM5, EGLN1, PALB2, LIMS1, PSG8, PDS5A, COP1, CYB5B, KRTDAP, USP4, MRPS30, LTB4R2, ZNF283, SCO1, DOCK7, KLHDC8A, CBFB, UBFD1, MDC1, BET1,
RAB4B, MRPS2, EEF1E1, PLAUR, SYNPO2L, PARN, ARSB, EIF3J, OR7G2, PTMA, KDSR, ZSWIM7, SRRD, OVCA2, HNRNPUL2, OXA1L, CR1L, FOXD3, C19orf25, VPS39, NEMF, DHX29, PHLDB3, DMKN, SLC25A48,
BCAN, TPM4, CABP4, GSTM4, DDX19B, TRAPPC6A, DNMT1, RAB4A, ACTR5, ARHGAP11B, ZFAND5, NCOA5, NPM3, GCSH, ZDHHC24, ATP6V0D1, BOLA2, FAM229A, PI4KB, JHY, POLR1G, TRAF2, TM7SF2, SMARCA5, KMT2B,
TMEM127, UBE2S, RSPH6A, EAPP, TSLIG3C, KRTAP4-7, CLUH, APLP1, SMAGP, PCDHA4, MAPKAP1, FFAR2, MSRB1, TSR3, APOC1, MEX3A, EID2, LGALS14, XPOT, FLII, DPPA2, SLC30A9, RAD1, SMIM7, MRPL51,
CXCL12, TRNP1, LCMT1, PIGL, SLC35G6, ZNF658, C17orf58, PGLS, GPATCH1, ERCC1, YPEL1, FRG2C, ATXN7L3, C16orf86, DLG4, UCHL5, XRCC1, NAALADL1, CYP4F11, TRNAU1AP, MCM10, CAPNS1, WDR62, OPN4, EFEMP2,
ILK, TBC1D28, KIF18B, RHOA, RNF31, RTN2, TIPRL, DNM1, RPUSD3, GPI, SFR1, EID2B, OPA1, RPL26L1, SAMD4B, FOSB, NPIPB6, RBM18, KLC3, CHTOP, SMG9, WDR83, MYCBP, TAF6L, PTAR1,
SPTSSA, EGLN2, CCDC78, KMT5A, INTS12, ATP1A3, FBXO46, TSC22D2, AVEN, FSAF1, SMARCA4, FBXW12, SKIC2, CCDC144NL, NDUFA13, BRD2, STN1, VPS37C, SEPHS1, ALG8, GLRX3, LUC7L2, MED24, OGFOD1, SUCLG1,
CDRT15P3, LSM14A, ANKRD22, SLC3A2, SBSN, NIPBL, ZNF33B, CATSPERG, ATP5F1A, CDH5, FNDC10, ETHE1, NCCRP1, ACD, WDR88, PFDN4, BLOC1S3, OR1E2, H2BC18, CCDC6, WDR48, C12orf56, IRX3, CASC3, AP1G2,
DPF2, FAHD2A, OGA, OR4N2, ZNF296, PARL, TMEM82, KIF2C, PYDC1, MAP3K7, HAX1, EAF1, FANCF, FDX2, LTBP3, WASHC3, UBE2C, TRIM49C, CS, NEUROG3, LRRC75A, PABIR1, PPP6R3, FOXM1, ZNF638,
RANBP3, ASF1B, WASHC2C, MTRNR2L1, LAMTOR1, CDK4, ZNF629, HES7, VPS45, GPR179, VPS72, GSC2, OR3A3, USE1, POLE3, DMRTC2, NPIPB5, MCRS1, KIF20B, RELA, MTRF1L, RABAC1, ELAVL1, ZNF226, CMIP,
NDUFB7, SDHAF1, ABCG1, ANKRD11, GTF2F1, ZNF792, ACSL3, STK11, DNAJB12, AAAS, CYP26A1, ABT1, UPF3A, TVP23C, POLQ, CBLN1, MRPL44, TAF1A, IGFLR1, FBXO42, EML2-AS1, EPC2, GTF2H2, PIGH, ITGAV,
AKIRIN1, NRBF2, CEACAM16, VPS4A, ATP5MG, RAB5IF, OSBP, CCDC144A, DERL2, PPIAL4D, MARCHF9, TRMT10C, LENG1, ZNF335, ITGB5, CD2BP2, JUN, VCL, HNRNPA0, UFSP2, ZNF155, WHAMM, SLX1A, PEF1, COA5,
YTHDF2, DOLPP1, MINDY2, CPAMD8, PSD4, HS6ST1, CDK12, LURAP1, SREBF1, RBM4, MRPL37, CTSF, DLG5, PCNX3, SGPP1, POLE4, ZNF285, SYT15, NDUFS3, MRPL46, MUS81, CLK2, NUFIP1, KDM1A, C1orf74

Gene set: HOP-62
